GO term: regulation of cytoplasmic translational fidelity
Species: Nakaseomyces glabratus CBS 138
Database: Gene Ontology annotations
Description: Any process that modulates the ability of the cytoplasmic translational apparatus to interpret the genetic code.
Identifier: GO:0140018
Parent terms: is a regulation of translational fidelity; is a regulation of cytoplasmic translational elongation
Aspect: biological process
Evidence codes: IEA electronic annotation

Genes annotated directly (3):
- CAGL0H05093g: acts upstream of or within, IEA
- CAGL0H05863g: acts upstream of or within, IEA
- CAGL0M06369g: acts upstream of or within, IEA
